Organism: Dictyostelium discoideum
Source: Gene Ontology annotations
Aspect: molecular function
Evidence codes: IBA biological aspect of ancestor; IEA electronic annotation

Genes annotated directly (3):
- DDB_G0291872 (PARP-type zinc finger-containing protein): enables, IEA
- uglA: enables, IEA; IBA
- uglB: enables, IEA; IBA

GO term: uracil DNA N-glycosylase activity
Catalysis of the cleavage of the N-C1' glycosidic bond between the damaged DNA base and the deoxyribose sugar, releasing a free base and leaving an apyrimidinic (AP) site. Enzymes with this activity recognize and remove uracil bases in DNA that result from the deamination of cytosine or the misincorporation of dUTP opposite an adenine.
Identifier: GO:0004844
Synonyms: uracil-DNA glycosylase activity
Parent terms: is a deaminated base DNA N-glycosylase activity
